gingival disease
Homo sapiens, Rat Genome Database disease ontology annotations

A periodontal disease that is located in the gums.

Identifier: DOID:1483
Synonyms: gingival diseases; gingival disorder; gingivoses; gingivosis; gum disease
Parent terms: is a periodontal disease
Child terms with annotated genes: gingival overgrowth (29); gingivitis (54); Giant Cell Granuloma (7)
Evidence codes: IAGP association of genotype and phenotype

Genes annotated directly (1):
- FPR1 (formyl peptide receptor 1): IAGP from ClinVar PMID:17927965; IAGP from ClinVar PMID:25741868; IAGP from ClinVar PMID:28492532

Further genes annotated to more specific terms (89):
APC, LTBP4, MARS1, NSD1, DYNC2I1, ZNF862, EEF2, REST, WAC, PDGFB, DOK7, ZAP70, PPP1CB, MT-TV, MC4R, TNFRSF8, SCN11A, MED13, MYH11, DEAF1, PUF60, TMEM126B, RUNX1, IL6, PRKG1,
TINF2, KDM5C, KCNN3, SLC2A10, PTPN11, NADK2, FMOD, FLNA, SMAD3, COL2A1, KCNK4, GLI3, TCF4, POLE, TBK1, COL1A1, MRPL3, PLOD3, VEGFA, BRCA2, ANTXR2, PPFIA3, MYLK, ABCA5, ABCC9,
MAN1B1, MT-TA, COASY, ZNF469, KMT2A, COL9A1, COL9A3, GFAP, PMS2, MMACHC, FGF7, CDH1, ROR2, GALNT13, SYN1, TBC1D2B, MPV17, DMD, ERF, CDKN2A, YWHAZ, CHMP2B, SHOC2, KCNH1, COL5A1,
COL11A1, TGFBR2, SOS1, NF1, ATP13A2, ASH1L, MKS1, ATP6V1B2, EXT2, AUTS2, NONO, ATM, CBL, DES
